Gene set: abnormality of the cerebellum
Species: Homo sapiens
Database: Harmonizome dataset HPO Gene-Disease Associations
Description: An abnormality of the cerebellum. (Human Phenotype Ontology, HP_0001317)
Link: http://compbio.charite.de/hpoweb/showterm?id=HP:0001317
Set type: phenotype
Association: gene-phenotype associations by mapping disease genes to disease phenotypes
Measurement: association by data aggregation

Genes (604):
NDE1, AP1S2, TGFBR1, TTR, NDUFS7, SUCLG1, TCTN2, CTSF, FASTKD2, MFSD8, TUBA1A, ERCC1, DCX, GPC4, DHFR, ADSL, BBS12, PRNP, PGM3, MT-ND5, RRM2B, RAD50, GMPPB, TSEN34, CTDP1,
SLC6A19, BSCL2, HCN1, NDUFAF1, TMEM216, SERAC1, CC2D2A, MPL, ASL, EBP, ARSA, CRX, ETHE1, PCNA, OFD1, KCNA1, MT-TW, NDUFS1, TBP, PRF1, MECP2, GTF2IRD1, MTTP, UQCRQ, WDR81,
SDHB, CSPP1, GAMT, TCN2, GLB1, ASPNAT, TRAPPC11, GPI, SLC25A19, IQCB1, SMC3, VARS2, BUB3, VAMP1, COL18A1, NF2, MBTPS2, PAFAH1B1, SURF1, RAB3GAP2, ABCC8, TWNK, AFG3L2, TTBK2, RNASEH2A,
DLAT, PRKCG, PDE6D, CSTB, APTX, NDUFS6, CACNB4, DARS2, RAB3GAP1, CHRNG, TH, ASS1, IFT172, NDUFA10, NDUFV1, CHMP1A, HEXB, PANK2, STT3A, WFS1, MT-TF, BBS4, ZSWIM6, TCF4, SEMA3E,
CHD7, KCNQ1OT1, HMGA2, CLCN2, SOX10, CAV1, ATR, TSFM, ASXL1, TBC1D20, TUBB4A, GCH1, MT-TK, CLIP2, MKS1, NDUFS4, LIMK1, TUBB2B, GSS, ALMS1, TMEM138, TMEM67, SUMF1, ERCC8, NOTCH2,
CYP7B1, WDPCP, POMGNT2, GPC3, TRIM32, LRAT, NDUFB9, NDUFB3, SLC33A1, NIPBL, COA5, DYNC1H1, NPHP1, STUB1, NDUFAF3, BUB1, PNPLA6, USH1G, NKX2-1, MVK, AP4E1, PIGT, HSD17B4, MT-ND1, VHL,
CDKL5, GLI3, COX15, CRPPA, C19orf12, TBC1D24, PIEZO2, SLC20A2, POMT1, TCTN3, SCN1A, SPG21, VRK1, HESX1, VLDLR, SDHAF1, OCLN, FXN, AP4M1, BTD, DOCK6, SUOX, B9D1, GJB6, SIX3,
GRM1, MAN2B1, NDUFV2, PROKR2, SPATA7, AHI1, SLC19A3, PNP, NRAS, SMC1A, TMCO1, B3GNT1, RFC2, PGK1, PDYN, NDUFA12, NELFA, RARS2, CLN5, HTRA1, PDHX, TULP1, DNMT1, VPS53, SCARB2,
NDUFAF4, FUZ, ZFYVE26, TUBB, MT-TL1, CLN3, L1CAM, MTFMT, AIPL1, ATP2B3, RUBCN, NPC2, ARID1A, ATXN8OS, ERCC6, ELOVL5, SKI, NSD1, ATP8A2, TECPR2, ERF, SACS, DOK7, NPC1, HARS2,
NSD2, COX20, PDHA1, ATXN8, ABAT, WDR45, EDNRB, CDH23, CTSD, B9D2, CDR3, PAX6, MT-TH, DLD, COG5, BBS10, GBA1, PIK3CA, FBN1, NOP56, PET100, BCS1L, WASHC5, GTF2I, PNKP,
FKRP, DNAJC19, UBE3A, PMP22, KIF7, RPGRIP1L, PCDH15, OTX2, NUBPL, DPM1, OPA1, SLC52A2, NAGA, MBD5, FGFR3, RAB27A, TGM6, NDUFA11, SEPSECS, ACO2, PHYH, APOB, SETX, CIB2, PPP2R2B,
GFAP, SYT14, KIF1A, PHGDH, HDAC8, RTEL1, TCTN1, FLNA, CRB1, HEPACAM, SMARCA4, MT-TS2, NDUFS8, ZNF423, TERT, HARS1, SPG11, DNAJC5, L2HGDH, RPS6KA3, ACY1, LETM1, GOSR2, COG8, NDUFAF5,
KIF1C, FTO, NDUFAF6, MTRFR, ITPR1, GDF6, COX6B1, LYST, UROC1, ATP1A2, RAD21, ABCD1, DHCR7, TPK1, PRRX1, NDUFS2, TMEM231, XPA, FARS2, SLC16A2, KRAS, NDUFAF2, SDHC, BMP4, PEX6,
PTS, GJB2, SLC46A1, GNAQ, PRICKLE1, RBM8A, SPART, FGFR2, SMAD4, CEP57, SCN8A, BUB1B, SLC39A4, ANOS1, RNF168, NMNAT1, MEF2C, CTC1, ATPAF2, QARS, ROGDI, DBT, USH1C, TUBGCP6, CP,
FIG4, COQ9, TINF2, TSEN54, PRPS1, SPG7, ATXN10, RDH12, ABCB7, DKC1, CHRND, PAX2, SLC25A1, ATXN7, PIGN, EXOSC3, PLA2G6, SLC17A5, RNASET2, SDHD, TACO1, COQ2, BCKDHA, IFT27, GJC2,
MT-ND4, LARGE1, CYP27A1, ATP1A3, SLC52A3, RXYLT1, ERCC3, INPP5E, AUH, BEAN1, SPTAN1, SOX11, AHDC1, VPS13B, ASNS, ELOVL4, GJA1, MMADHC, POLR3B, GPSM2, TTC19, PDP1, KLLN, HRAS, FGFR1,
RD3, BBS5, LAMB1, HYCC1, PSAP, FBXL4, PIK3R5, KCTD7, KCNJ10, MARS2, ABHD12, B4GALNT1, SMARCE1, BCKDHB, POMT2, BBS7, RBM10, COX10, UCHL1, WWOX, SC5D, BBS1, NDP, TTPA, COG4,
LMNB1, ZNF335, PRICKLE2, RBBP8, ITM2B, HDAC6, SALL1, BBS9, RAPSN, PEX16, GBA2, KCNC3, ZNF592, SLC2A1, PIGA, ATCAY, BAZ1B, DYNC2H1, POMK, NDUFA2, MGME1, CLPP, CUL4B, RPGRIP1, MCOLN1,
JAM3, SPR, GJB1, CASK, NOTCH3, LEMD3, PPT1, FMR1, ALG6, GAN, PMM2, PSAT1, TRAPPC9, NME1, LAMA1, EVC2, MT-TQ, VANGL1, TGFBR2, POLG2, CA8, ARL6, NEK1, RNF216, TDP1,
NDUFS3, ATXN1, DPM2, COX14, SFXN4, OPA3, POMGNT1, TERC, KCND3, SCARF2, PORCN, HYLS1, ATXN2, RPIA, ARL13B, MT-TE, WHRN, NPHP3, SRD5A3, TFAP2A, H19, MYH3, AARS2, ERCC4, ADA2,
SLC1A3, STT3B, CLN8, MT-CO2, B3GALNT2, FA2H, ATM, MT-ND6, COQ8A, FGF14, LARS2, SOX2, CDKN1C, GRN, NDUFA9, AAAS, ARID1B, ADGRG1, SMARCB1, MLC1, ALG3, OPHN1, TMEM237, GUCY2D, LCA5,
SOX3, NFIX, IMPDH1, EEF2, SPTBN2, POLG, ATN1, FTL, CHCHD10, SLC9A6, ADGRV1, B4GALT1, SDHA, FOXC1, FLVCR2, PDZD7, NDUFA1, BBS2, RAB18, AMACR, COL4A1, CLN6, CEP41, PTEN, CACNA1A,
POLR3A, PTF1A, SIL1, TBL2, ATP6V0A2, ATXN3, TMEM70, TPP1, TSEN2, CEP290, CPLANE1, SLC19A2, ERCC2, EPG5, MYO7A, MT-CO1, USH2A, PLP1, MT-CO3, MRE11, ELN, CHRNA1, CPS1, TTC8, MT-TS1,
RPE65, IFT140, LRPPRC, MKKS, PDE8B, OTC, PLG, MPZ, MPV17, CAMTA1, ANO10, KCNJ13, AKT1, RNU4ATAC, EVC, ABHD5, CCDC22, FOXRED1, NEU1, MYO5A, ALX4, LZTFL1, CEP164, POR, ERCC5,
ALDH5A1, BCAP31, FKTN, HHAT
